microRNA set: GO0034453 microtubule anchoring
Species: Mus musculus
Database: miEAA, miRWalk GO mature

microRNAs (8):
- mmu-miR-324-3p
- mmu-miR-9-5p
- mmu-miR-7b-5p
- mmu-miR-340-5p
- mmu-miR-223-3p
- mmu-miR-30e-5p
- mmu-miR-190a-5p
- mmu-miR-15a-5p
